Organism: Rattus norvegicus
Source: Gene Ontology annotations
Aspect: biological process
Evidence codes: ISO sequence orthology

Genes annotated directly (1):
- Slco2b1 (solute carrier organic anion transporter family, member 2b1): acts upstream of or within, ISO

GO term: heme import into cell
The directed movement of a heme from outside of a cell into a cell. This may occur via transport across the plasma membrane or via endocytosis.
Identifier: GO:0140420
Parent terms: is a heme transport; is a iron import into cell
